Organism: Homo sapiens
Source: Enrichr library Rare Diseases GeneRIF ARCHS4 Predictions
Set type: genes associated with a disease
Resource: https://www.ncbi.nlm.nih.gov/gene/about-generif

Genes (200):
ACAA2 ACAT2 ACO2 ACSS2 ACY1 ADRM1 AHCY ALDH4A1 ALDOA ALG3 AP1M2 APEH APRT ARHGEF16 ARMC6 ATAD3A ATIC ATP5F1A ATP5F1B ATP5MC1 AURKAIP1 BANF1 BCAT2 C1QBP CCT3
CCT7 CDC45 CDT1 CHCHD10 CHCHD2 CHLSN CLUH CMBL COASY COMTD1 COX5A COX8A CS CSNK2B CYC1 DCXR DDOST DDT DHCR7 DNPH1 DYNC2I2 ECH1 ECHS1 EIF3I EIF4EBP1
EIF5A ETFA FARSA FASTKD4 FDFT1 FDPS FH GAMT GAPDH GCAT GOT2 GPAA1 GPI GPS1 GPX4 HACL2 HNRNPF HSD17B10 IFRD2 IMPDH2 ISOC2 KEAP1 KIF22 KLHDC3 LDHD
LONP1 LRRC20 LSM4 LYPLA2 MACROD1 MAD2L2 MCM2 MCM3 MCM4 MCM5 MCM7 MIF MLF2 MLST8 MPST MRPL11 MRPL12 MRPL28 MRPL37 MRPL38 MRPL4 MRPL41 MRPS15 MRPS16 MRPS2
MRPS34 MTHFD1 MVD MYBL2 NAA10 NAXE NDUFS2 NDUFS8 NDUFV1 NME1 NME2 NME4 NOC2L NR2F6 NTHL1 NUBP2 NUDC PA2G4 PACSIN3 PAICS PCCB PCYT2 PDHA1 PDIA6 PGAM1
PGM1 PHB1 PKMYT1 PLK1 POLD1 POLD2 POLR2E PPIA PPP2R1A PPP4C PRDX1 PRDX6 PRELID1 PRMT1 PSMA7 PSMB1 PSMC3 PSMD8 PTGES2 PUF60 PYCR1 QPRT RAN RANBP1 RBM42
RPL8 RPUSD1 RRP9 RUVBL2 SDHA SEC13 SGTA SHMT2 SIGMAR1 SIVA1 SLC1A5 SLC25A10 SLC25A11 SLC25A3 SLC25A5 SLC25A6 SLC29A2 SLC33A2 SLC39A1 SLC5A6 SMARCB1 SNRNP25 SNRPA SNRPB SRM
STOML2 STRA13 TARBP2 TECR THAP7 TK1 TMEM161A TMEM52 TOMM40 TRAP1 TUBG1 TUFM TYMS UNG UQCRC1 UQCRFS1 UQCRH VARS1 VDAC1 VDAC2 WDR18 YARS1 YDJC YIF1A YIF1B

Set: L-2-hydroxyglutaric aciduria
